lymphoid leukemia
Danio rerio, Alliance of Genome Resources disease annotations

A leukemia that has material basis in a B-cell or T-cell lineage involving primarily the bone marrow and the peripheral blood.

Identifier: DOID:1037
Synonyms: lymphoblastic leukaemia; lymphocytic leukaemia; lymphocytic leukemia; lymphocytic leukemias; lymphoid leukemias
Parent terms: is a lymphoma; is a leukemia
Child terms with annotated genes: aggressive NK-cell leukemia (3); prolymphocytic leukemia (1); chronic lymphocytic leukemia (21); acute leukemia (228)
Evidence codes: IEA electronic annotation

Associated genes (11):
- gstm.1 (glutathione S-transferase mu, tandem duplicate 1): implicated via orthology, IEA based on GSTM1 (Hsa)
- gstt1b (glutathione S-transferase theta 1b): implicated via orthology, IEA based on GSTT1 (Hsa)
- gstm.2 (glutathione S-transferase mu tandem duplicate 2): implicated via orthology, IEA based on GSTM1 (Hsa)
- eng (endoglin): marker via orthology, IEA based on ENG (Hsa)
- gstp1.1 (glutathione S-transferase pi 1.1): implicated via orthology, IEA based on GSTP1 (Hsa)
- gstt1a (glutathione S-transferase theta 1a): implicated via orthology, IEA based on GSTT1 (Hsa)
- gstp1.2 (glutathione S-transferase pi 1.2): implicated via orthology, IEA based on GSTP1 (Hsa)
- gsr (glutathione-disulfide reductase): marker via orthology, IEA based on GSR (Hsa)
- tal1 (T-cell acute lymphocytic leukemia 1): implicated via orthology, IEA based on Tal1 (Mmu)
- etv6 (ETS variant transcription factor 6): implicated via orthology, IEA based on ETV6 (Hsa)
- bcl2l1 (BCL2 like 1): implicated via orthology, IEA based on BCL2L1 (Hsa)

Further genes annotated to more specific terms (225):
abcb4 abcc2 abcg2a abcg2d abl1 aicda ak3 apoea apoeb baxa baxb bcl11aa bcl11ab bcl2a bcl2b bcr bfb brd2a brd2b btk card11 cast cbl ccdc50a ccdc50b
ccnd1 cd28 cd40 cd40lg cd68 cd79b cd86 cdkn2 cfb cfbl cntn2 crebbpa crebbpb csf3a csf3b cspg4 ctcf cxcr4a cxcr4b cyba cyp1a cyp2y3 cyp3a65 cyp3c1 cyp3c3
cyp3c4 dbpa dhfr dkc1 dnmt3aa dnmt3ab dnmt3ba dnmt3bb.1 dnmt3bb.2 dnmt3bb.3 dntt dot1l dpyda dpydb dre-mir-21-1 dre-mir-21-2 ephx1 ephx5 ercc1 ercc2 ezh2 f13a1a.1 f13a1b f3a f3b
fas fga flt3 foxp3a foxp3b gbgt1l1 gbgt1l9 gfi1b gh1 gnas gnb1a gnb1b gpia gpib gpx1a gpx1b hdac1 hdac4 histh1l1 hk1 hlfa hlfb hlk hmga1a hmga1b
hmga2 icam3 ifng1 ifng1r ikzf1 il10 il1b il1fma il6 im:7151449 irf4a irf4b irf4l itpa jak1 jak3 kdm2ba kdm2bb kdm3b kdm6a kdm6al kmt2a kras lmo2 lyl1
meis1a meis1b meis2a meis3 mhc1uba mhc1uma mhc1zba mhc1zca mhc1zda mhc1zea mhc1zfa mhc1zja mhc2d8.45b1 mhc2daa mhc2dab mhc2dbb mhc2dcb mhc2dga mhc2dgb ms4a17a.11 mthfr mtr mtrr myb myca
mycb nbn notch1a notch1b notch3 nqo1 nras nup214 nup98 otg pax5 pdgfra pecam1a pecam1b phf6 pknox1.1 pknox1.2 pknox2 pon1 ptena ptenb ptpn22 ror1 rpl10 rpl11
rpl5a rpl5b rps15 si:busm1-194e12.8 si:ch211-114c12.5 si:ch211-241b2.5 si:ch73-54f23.4 si:dkey-108k21.21 si:dkey-219e21.2 si:dkey-78a14.4 si:dkey-78a14.5 si:dkey-91m11.5 si:rp71-1f1.5 si:zfos-411a11.2 smtla smtlb snrpe srk stat3 stat5a stat5b tal2 tcn2 tefa tefb
tert tfpia thbd tlx1 tm9sf2 tnfa tnfb tnfrsfa tnfsf13 tp53 tpmt.1 tpmt.2 ttc12 tyms xrcc1 zeb2a zeb2b zgc:101040 zgc:103601 zgc:110425 zgc:123107 zgc:153031 zgc:153405 zgc:194990 zgc:56622
